Relations of Homo sapiens RPS23 in MSigDB transcription factor motif sets, through Pathway Commons

RPS23 has its expression controlled by NRF1; SP1.